Organism: Danio rerio
Source: Gene Ontology annotations
Aspect: biological process
Evidence codes: IMP mutant phenotype

Genes annotated directly (1):
- hspb9l (heat shock protein, alpha-crystallin-related, b9-like): acts upstream of or within, IMP PMID:22205996

Further genes annotated to more specific terms (4):
mef2ca smyd1a tcap ttn.1

GO term: myosin filament organization
A process that is carried out at the cellular level which results in the assembly, arrangement of constituent parts, or disassembly of a filament composed of myosin molecules.
Identifier: GO:0031033
Synonyms: myosin filament organisation
Parent terms: is a actin cytoskeleton organization; is a supramolecular fiber organization
Child terms with annotated genes: myosin filament assembly (4)
